Liver ischemia/reperfusion(i/r)injury
Homo sapiens, miEAA, MNDR precursor

microRNAs (2):
- hsa-mir-126
- hsa-mir-494
